Organism: Nakaseomyces glabratus CBS 138
Source: Gene Ontology annotations
Aspect: biological process
Evidence codes: IMP mutant phenotype

Genes annotated directly (1):
- SUB2 (ATP-dependent RNA helicase SUB2): acts upstream of or within, IMP PMID:38743788

Further genes annotated to more specific terms (3):
- CAGL0K03333g
- CAGL0K06699g
- GAL83 (GAL83)

GO term: positive regulation of cell adhesion
Any process that activates or increases the frequency, rate or extent of cell adhesion.
Identifier: GO:0045785
Synonyms: up regulation of cell adhesion; up-regulation of cell adhesion; upregulation of cell adhesion
Parent terms: is a regulation of cell adhesion; is a positive regulation of cellular process
Regulates: positively regulates cell adhesion
Child terms with annotated genes: positive regulation of cell-cell adhesion (3)
